LRRIQ4 (Homo sapiens): relations recorded in curated interaction databases

LRRIQ4 interacts with ATF1 (BioGRID) [PMID 25192599]; FUS (BioGRID) [PMID 25192599]; HMGN2 (IntAct/BioGRID) [PMID 30021884]; NFKB1 (IntAct) [PMID 25609649].